Organism: Homo sapiens
Source: Harmonizome dataset Sanger Dependency Map Cancer Cell Line Proteomics
Set type: cell line
Association: gene-cell line associations by differential expression of genes across cell lines
Measurement: protein expression by mass spectrometry

Higher abundance (98):
A2M AFG3L2 AMOT ANKFY1 ASXL3 BAG2 C1QBP C20orf204 C2CD5 CNRIP1 COL1A2 COL3A1 CSNK1A1 DCUN1D5 DNLZ EDN3 ERAL1 ERMP1 ERVK3-1 FASTKD4 GFER GK GNG10 GOT2 GPN1
GRAMD1C GRPEL1 GSE1 GZMA HAX1 HOXB1 JAG1 KRT10 KRT14 KRT17 KRT5 LOC105369345 LRPPRC LZTFL1 MED13 MED28 MGME1 MKKS MLF2 MMP27 MOGS MPLKIP MRPS9 MTERF3 MTND2P3
NAA40 NIP7 NOP2 PABPN1 PDS5B PHB1 PHF3 PHF5A PLGRKT POMT2 PRPF40A PTBP3 PTPN2 PWP1 QSOX2 RAC3 RBM27 RIF1 RPUSD3 RSRC2 RTN4IP1 RTTN RWDD1 SACK1B SHROOM3
SIDT1 SLC3A2 SLC7A5 SNORA49 SOD2 SOX15 SPRYD4 SRGAP2 STX17 TBCD TCAF1 TH TMA16 TMEM11 TRMT1 TRMT61B TYK2 UBXN4 UHRF2 UTP18 VAPA YES1 ZC3H14

Lower abundance (98):
PHPT1, SCP2, KANSL3, CDS1, CRELD2, MED18, NNT, RARS2, FTO, XYLT1, OSBPL9, GSTZ1, ACACA, FERMT2, ABCD1, CENPF, DCPS, RBM47, SMTN, SLC39A14, APPL2, MED11, USP37, SMAP1, CAPG,
RBM5, STRIP1, ACTA2, ATXN10, SCAMP1, PGM2, KMT2A, ZW10, ORC5, SMAP2, PMM2, GPATCH1, CASP3, PKLR, TTYH3, ANAPC5, PEPD, ACAA2, PAK4, XRCC5, SSH3, CALHM2, MUC2, ARFGAP3, C17orf75,
VAMP3, UNC13D, PGK2, PARD3, CMTR1, EXOC1, BMP2K, CYP27A1, MBD1, MYL6B, AHCY, CDON, BCAT1, FKBP3, TRIP4, INTS4, HSPA12A, MICA, NAGLU, SETD2, ULBP2, MYO5C, ZC3HC1, PIK3C2A, PRIM1,
SNX1, SBDS, USP19, H2AC3P, IL13RA1, GGA3, NFYB, C11orf16, RRAD, PET117, TRRAP, MYL11, IRF3, TRIM32, SMC1B, IFT20, NAPA, ANAPC1, TMEM184C, COMMD9, CRYBG3, AP3S1, MSRB2

Set: EC-GI-10
cell line derived from Esophageal Squamous Cell Carcinoma Metastasis (Cell Model Passports, SIDM00278)
Link: https://cellmodelpassports.sanger.ac.uk/passports/SIDM00278
